Organism: Xenopus tropicalis
Source: Gene Ontology annotations
Aspect: biological process
Evidence codes: IEA electronic annotation

Genes annotated directly: acts upstream of or within, IEA (7):
- hkdc1 (hexokinase domain containing 1)
- hkdc1l (hexokinase domain containing 1 like)
- hk3 (hexokinase 3)
- gck (glucokinase (hexokinase 4))
- LOC100492955 (hexokinase-2)
- galm (galactose mutarotase (aldose 1-epimerase))
- hk1 (hexokinase 1)

Further genes annotated to more specific terms (53):
- adpgk (ADP dependent glucokinase)
- adpgkl (ADP-dependent glucokinase like)
- chst15 (carbohydrate (N-acetylgalactosamine 4-sulfate 6-O) sulfotransferase 15)
- dcxr (dicarbonyl/L-xylulose reductase)
- fbp1 (fructose-bisphosphatase 1)
- fbp1l (fructose-1,6-bisphosphatase 1-like)
- fbp2 (fructose-bisphosphatase 2)
- fuca1 (alpha-L-fucosidase 1)
- fuca2 (alpha-L-fucosidase 2)
- g6pc1 (glucose-6-phosphatase, catalytic subunit 1, gene 1)
- g6pc1.2 (glucose-6-phosphatase, catalytic subunit 1, gene 2)
- g6pc1.3 (glucose-6-phosphatase, catalytic subunit 1, gene 3)
- g6pc3 (glucose 6 phosphatase, catalytic 3)
- g6pd (glucose-6-phosphate dehydrogenase)
- gale (UDP-galactose-4-epimerase)
- galk1 (galactokinase 1)
- galk2 (galactokinase 2)
- galt (galactose-1-phosphate uridylyltransferase)
- gapdh (glyceraldehyde-3-phosphate dehydrogenase)
- gdpgp1 (GDP-D-glucose phosphorylase 1)
- glb1 (galactosidase beta 1)
- glb1l (galactosidase beta 1 like)
- glb1l2 (galactosidase beta 1 like 2)
- gpi (glucose-6-phosphate isomerase)
- h6pd (hexose-6-phosphate dehydrogenase (glucose 1-dehydrogenase))
- ins (insulin)
- khk (ketohexokinase)
- LOC100493823
- LOC116406747 (fructose-1,6-bisphosphatase 1-like)
- man2a1 (mannosidase, alpha, class 2A, member 1)
- man2a2 (mannosidase, alpha, class 2A, member 2)
- man2b1 (mannosidase, alpha, class 2B, member 1)
- man2b2 (mannosidase, alpha, class 2B, member 2)
- man2c1 (mannosidase, alpha, class 2C, member 1)
- pc (pyruvate carboxylase)
- pck1 (phosphoenolpyruvate carboxykinase 1)
- pck2 (phosphoenolpyruvate carboxykinase 2 (mitochondrial))
- pfkfb1 (6-phosphofructo-2-kinase/fructose-2,6-biphosphatase 1)
- pfkfb2 (6-phosphofructo-2-kinase/fructose-2,6-biphosphatase 2)
- pfkfb3 (6-phosphofructo-2-kinase/fructose-2,6-biphosphatase 3)
- pfkfb4 (6-phosphofructo-2-kinase/fructose-2,6-biphosphatase 4)
- pfkm (phosphofructokinase, muscle)
- pfkp (phosphofructokinase, platelet)
- pgam1 (phosphoglycerate mutase 1)
- pgam2 (phosphoglycerate mutase 2)
- pgk1 (phosphoglycerate kinase 1)
- pmm1 (phosphomannomutase 1)
- pmm2 (phosphomannomutase 2)
- ppargc1a (PPARG coactivator 1 alpha)
- sord (sorbitol dehydrogenase)
- tfap2b (transcription factor AP-2 beta)
- tpi1 (triosephosphate isomerase 1)
- XB5992952 (provisional ortholog of ADP dependent glucokinase)

GO term: hexose metabolic process
The chemical reactions and pathways involving a hexose, any monosaccharide with a chain of six carbon atoms in the molecule.
Identifier: GO:0019318
Synonyms: hexose metabolism
Parent terms: is a monosaccharide metabolic process
Child terms with annotated genes: fructose metabolic process (6); fucose metabolic process (2); glucose metabolic process (36); galactose metabolic process (8); mannose metabolic process (7); hexose biosynthetic process (17); hexose catabolic process (10)
